clathrin-coated vesicle (GO:0030136)
Saccharomyces cerevisiae, YeastEnrichr library GO Cellular Component 2018

Set type: genes annotated to a Gene Ontology cellular component

Genes (20):
SCY1, YHL017W, SLA2, BCH1, LFT1, CPD1, AGE2, UBX3, BSC6, TCA17, APS2, LAA2, DNF3, LAA1, LDB19, TVP18, BUD7, CHS6, BCH2, GYP6
